Gene set: oxidative phosphorylation
Species: Homo sapiens
Database: Harmonizome dataset GO Biological Process Annotations 2025
Description: The phosphorylation of ADP to ATP that accompanies the oxidation of a metabolite through the operation of the respiratory chain. Oxidation of compounds establishes a proton gradient across the membrane, providing the energy for ATP synthesis. (Gene Ontology, GO_0006119)
Link: http://amigo.geneontology.org/amigo/term/GO:0006119
Set type: biological process
Association: gene-biological process associations from curated gene annotations
Measurement: association by literature curation

Genes (61):
- ATP5F1A (ATP synthase F1 subunit alpha)
- ATP5F1B (ATP synthase F1 subunit beta)
- ATP5F1C (ATP synthase F1 subunit gamma)
- ATP5F1D (ATP synthase F1 subunit delta)
- ATP5F1E (ATP synthase F1 subunit epsilon)
- ATP5ME (ATP synthase membrane subunit e)
- ATP5MF (ATP synthase membrane subunit f)
- ATP5MG (ATP synthase membrane subunit g)
- ATP5PB (ATP synthase peripheral stalk-membrane subunit b)
- ATP5PD (ATP synthase peripheral stalk subunit d)
- ATP5PF (ATP synthase peripheral stalk subunit F6)
- ATP5PO (ATP synthase peripheral stalk subunit OSCP)
- C2orf69 (chromosome 2 open reading frame 69)
- CHCHD10 (coiled-coil-helix-coiled-coil-helix domain containing 10)
- NDUFA1 (NADH:ubiquinone oxidoreductase subunit A1)
- NDUFA10 (NADH:ubiquinone oxidoreductase subunit A10)
- NDUFA11 (NADH:ubiquinone oxidoreductase subunit A11)
- NDUFA12 (NADH:ubiquinone oxidoreductase subunit A12)
- NDUFA13 (NADH:ubiquinone oxidoreductase subunit A13)
- NDUFA2 (NADH:ubiquinone oxidoreductase subunit A2)
- NDUFA3 (NADH:ubiquinone oxidoreductase subunit A3)
- NDUFA5 (NADH:ubiquinone oxidoreductase subunit A5)
- NDUFA6 (NADH:ubiquinone oxidoreductase subunit A6)
- NDUFA7 (NADH:ubiquinone oxidoreductase subunit A7)
- NDUFA8 (NADH:ubiquinone oxidoreductase subunit A8)
- NDUFA9 (NADH:ubiquinone oxidoreductase subunit A9)
- NDUFAB1 (NADH:ubiquinone oxidoreductase subunit AB1)
- NDUFB1 (NADH:ubiquinone oxidoreductase subunit B1)
- NDUFB10 (NADH:ubiquinone oxidoreductase subunit B10)
- NDUFB11 (NADH:ubiquinone oxidoreductase subunit B11)
- NDUFB2 (NADH:ubiquinone oxidoreductase subunit B2)
- NDUFB3 (NADH:ubiquinone oxidoreductase subunit B3)
- NDUFB4 (NADH:ubiquinone oxidoreductase subunit B4)
- NDUFB5 (NADH:ubiquinone oxidoreductase subunit B5)
- NDUFB6 (NADH:ubiquinone oxidoreductase subunit B6)
- NDUFB7 (NADH:ubiquinone oxidoreductase subunit B7)
- NDUFB8 (NADH:ubiquinone oxidoreductase subunit B8)
- NDUFB9 (NADH:ubiquinone oxidoreductase subunit B9)
- NDUFC1 (NADH:ubiquinone oxidoreductase subunit C1)
- NDUFC2 (NADH:ubiquinone oxidoreductase subunit C2)
- NDUFS1 (NADH:ubiquinone oxidoreductase core subunit S1)
- NDUFS2 (NADH:ubiquinone oxidoreductase core subunit S2)
- NDUFS3 (NADH:ubiquinone oxidoreductase core subunit S3)
- NDUFS4 (NADH:ubiquinone oxidoreductase subunit S4)
- NDUFS5 (NADH:ubiquinone oxidoreductase subunit S5)
- NDUFS6 (NADH:ubiquinone oxidoreductase subunit S6)
- NDUFS7 (NADH:ubiquinone oxidoreductase core subunit S7)
- NDUFS8 (NADH:ubiquinone oxidoreductase core subunit S8)
- NDUFV1 (NADH:ubiquinone oxidoreductase core subunit V1)
- NDUFV2 (NADH:ubiquinone oxidoreductase core subunit V2)
- NDUFV3 (NADH:ubiquinone oxidoreductase subunit V3)
- NIPSNAP2 (nipsnap homolog 2)
- SDHA (succinate dehydrogenase complex flavoprotein subunit A)
- SDHB (succinate dehydrogenase complex iron sulfur subunit B)
- SDHC (succinate dehydrogenase complex subunit C)
- SDHD (succinate dehydrogenase complex subunit D)
- SLC25A51 (solute carrier family 25 member 51)
- UQCRB (ubiquinol-cytochrome c reductase binding protein)
- UQCRC1 (ubiquinol-cytochrome c reductase core protein 1)
- UQCRC2 (ubiquinol-cytochrome c reductase core protein 2)
- UQCRH (ubiquinol-cytochrome c reductase hinge protein)
